# prostate cancer upregulated

Organism: Homo sapiens
Source: miEAA, Published Diseases mature

microRNAs (122):
- hsa-miR-27a-5p
- hsa-miR-580-3p
- hsa-miR-1538
- hsa-miR-508-3p
- hsa-miR-708-5p
- hsa-miR-105-3p
- hsa-miR-939-5p
- hsa-miR-132-5p
- hsa-miR-296-5p
- hsa-miR-373-3p
- hsa-miR-224-5p
- hsa-miR-519e-3p
- hsa-miR-302c-5p
- hsa-miR-320d
- hsa-miR-1226-3p
- hsa-miR-133b
- hsa-miR-135a-3p
- hsa-miR-26b-3p
- hsa-miR-423-5p
- hsa-miR-662
- hsa-miR-877-3p
- hsa-miR-877-5p
- hsa-miR-423-3p
- hsa-miR-149-5p
- hsa-miR-943
- hsa-miR-520c-3p
- hsa-miR-890
- hsa-miR-653-5p
- hsa-miR-885-5p
- hsa-miR-659-3p
- hsa-miR-147b-3p
- hsa-miR-151a-3p
- hsa-miR-409-3p
- hsa-miR-186-5p
- hsa-miR-658
- hsa-miR-744-5p
- hsa-miR-484
- hsa-miR-29c-5p
- hsa-miR-574-3p
- hsa-miR-320b
- hsa-miR-765
- hsa-miR-1207-5p
- hsa-miR-874-3p
- hsa-miR-744-3p
- hsa-miR-548k
- hsa-miR-1227-3p
- hsa-miR-129-1-3p
- hsa-miR-616-3p
- hsa-miR-491-5p
- hsa-miR-513c-5p
- hsa-miR-1228-5p
- hsa-miR-1246
- hsa-miR-937-3p
- hsa-miR-520e-3p
- hsa-miR-320c
- hsa-miR-921
- hsa-miR-1267
- hsa-miR-92b-3p
- hsa-miR-449b-5p
- hsa-miR-150-3p
- hsa-miR-1914-3p
- hsa-miR-204-5p
- hsa-miR-125a-3p
- hsa-miR-636
- hsa-miR-1236-3p
- hsa-miR-191-5p
- hsa-miR-675-5p
- hsa-let-7e-3p
- hsa-miR-769-3p
- hsa-miR-1909-5p
- hsa-miR-145-5p
- hsa-miR-130b-5p
- hsa-miR-328-3p
- hsa-miR-1292-5p
- hsa-miR-1915-3p
- hsa-miR-1275
- hsa-miR-589-3p
- hsa-miR-892a
- hsa-miR-507
- hsa-miR-133a-3p
- hsa-miR-548i
- hsa-miR-19b-1-5p
- hsa-miR-629-3p
- hsa-miR-1911-5p
- hsa-miR-766-3p
- hsa-miR-664a-3p
- hsa-miR-576-3p
- hsa-miR-339-5p
- hsa-miR-320a-3p
- hsa-miR-93-3p
- hsa-let-7d-3p
- hsa-miR-483-3p
- hsa-miR-583
- hsa-miR-193b-5p
- hsa-miR-194-3p
- hsa-miR-26a-2-3p
- hsa-let-7b-3p
- hsa-miR-582-3p
- hsa-miR-1270
- hsa-miR-126-5p
- hsa-miR-25-5p
- hsa-miR-625-5p
- hsa-miR-29a-5p
- hsa-miR-92b-5p
- hsa-miR-1225-5p
- hsa-miR-197-3p
- hsa-miR-138-5p
- hsa-miR-499a-5p
- hsa-miR-1281
- hsa-miR-663a
- hsa-miR-302c-3p
- hsa-miR-346
- hsa-miR-637
- hsa-miR-425-3p
- hsa-miR-942-5p
- hsa-miR-193a-5p
- hsa-miR-888-5p
- hsa-miR-1180-3p
- hsa-miR-1249-3p
- hsa-miR-450a-5p
- hsa-miR-1469
- hsa-miR-135a-5p
